ATF7 (activating transcription factor 7)
Homo sapiens, ChEA3 tissue library, retina

Content: genes co-expressed with the factor in samples of this tissue

Co-expressed genes (300):
WIPF2, PHACTR4, UBE2V1, MOB3A, CMIP, APOBEC3F, WASF2, IFNAR2, PATL1, CTNND1, MKNK1, RBMS2, SAP130, USB1, SEC14L1, MED12, NUMB, B4GALT5, MAVS, APOL1, NUAK2, TM9SF4, ARHGAP8, KIAA0930, MRTFB,
PSD4, FKBP1A, HECTD3, VAT1, BCORL1, RRN3P3, MED14, SPRED2, TTPAL, ADIPOR2, USP25, CRTC2, CSNK2A2, ANKHD1-EIF4EBP3, DENND3, C22orf46P, IL10RB, CPNE8, MOV10, NPIPB5, SNAP29, MCOLN3, ULBP1, OSMR, UBA1,
ZFP64, ZNF468, SLCO2B1, USP4, HMSD, ETV6, ZNF320, SMAD3, GJC1, TGIF2-RAB5IF, RBM22P3, CD40, SHANK3, ETS1, CD37, PLD2, SLC38A7, PHAF1, ISG20L2, TRIM38, TSPAN14, LAT2, SLC6A16, OR2AT2P, UBAP2L,
HSD17B1, FERP1, THSD4, TMEM40, IFIH1, RP11-641D5.1, KIRREL1, EGFR, NFATC1, PTPN3, APOBEC3D, KIAA1671, MAST3, PARP14, PRRG1, PRKD2, TNF, CPNE2, DMKN, ICOSLG, PRICKLE3, ADAMTS9, CNTNAP3, EIF3C, ZNF600,
SH3PXD2B, RAB3D, PCGF2, FKBP6, PITPNB, SLC25A37, PPP4R1L, SRGAP1, PPFIBP1, SAMD4B, SPATS2, SLC5A3, PLEKHG2, MALL, HMGN1P17, ITGB3, PRSS22, RP11-303G3.6, TRANK1, RP5-1049G16.4, OR1N1, PGPEP1, ZNF217, C3, OR2AT1P,
SLC48A1, PCTP, AC013410.1, TIMD4, NFAT5, CXCL2, CLDN1, OR2AT4, DIAPH2, PLAU, MICAL3, SLC16A5, GALNS, IL17RA, RGP1, ZNF860, RIPK4, ZMYM3, ARHGEF34P, RP11-231C14.4, HNF1B, AADACL2, SH3BP1, PTPN14, UGT2B7,
FMNL2, CLDN4, ASAP1, DECR1, PAX2, ZFP36L1, PDZK1IP1, RP11-627D16.2, A4GALT, SHC1, PAX8, TRIML1, KLRC2, NUGGC, ASCC1, CASP8, LIPC, OCLN, IER3, FOXJ2, CAPNS1, IQSEC2, NCOA3, GMIP, ENTPD2,
HAVCR1, ADGRG6, NFKBIA, GRB7, RP11-428P16.2, MTF1, SPRY4, RELB, SHH, RHOF, SCAF4, MORC2, BAZ2A, RP11-758B24.1, ERBB3, CXCL1, OPA3, CPNE1, IRAK2, UTRN, ENTPD5, SATB2, ICAM1, PRKAG2, CCL20,
IL6, RNF213, GID4, ACSS2, CTDSPL, LPP, CLIP2, MRPL42P6, HOXD10, IL18R1, SP110, CYYR1, ZNF587P1, ESAM, TMEM63A, TNFSF15, SGK2, SLC17A3, AP000705.6, RHBDF2, TNFSF18, HMGB2P1, SUCNR1, ARMC7, ZBED2,
CH507-9B2.1, SBNO2, KCTD14, FERMT1, ANO6, NPIPB4, RAPGEF3, FLCN, AP000304.12, MOB3C, WDR59, HAS3, WNT7B, TRPM4, ARHGEF5, HELZ2, TNIP1, ZNF561, DUXAP9, ATF5, IFNGR2, TBC1D20, TTLL3, RIGI, ITGA6,
IL17C, CBL, BCL3, H2AB3, TLR2, SQOR, CDK12, KLRC4, FDX1P1, GGCX, LRRC3, RP11-248E9.7, PLEK2, AIMP1P2, TNFRSF17, NPBWR2, VANGL1, HNF4G, PIP5KL1, SERBP1P4, ECE1, ATIC, DNAJB6, CSNK1D, AC013444.1,
TINAG, APOBEC3G, UFD1, SECTM1, RPL23AP2, TSPAN18, SLFN13, SLC9A1, PSME3, LAMC2, NPIPB3, NFU1P2, NTAN1, MTMR12, SLC4A11, CMTM3, STK4, ASCC2, SMG9, JAK1, FGD6, DRC10, CNOT3, TAPBP, ARL15
